# P2 EMS synchronous division early emb

Organism: Caenorhabditis elegans
Source: WormBase phenotype annotations

P2 and EMS divide synchronously.

Genes whose perturbation gives this phenotype (9):
- cye-1 (G1/S-specific cyclin-E): (RNAi) WBPaper00005599
- cyp-31A2 (CYtochrome P450 family): (RNAi) WBPaper00005599
- dli-1 (Dynein light intermediate chain): (RNAi) WBPaper00005599
- let-99 (Protein let-99): (RNAi) WBPaper00005599
- mex-6 (Zinc finger protein mex-6): (RNAi) WBPaper00005599
- npp-1 (Nucleoporin Nup54 alpha-helical domain-containing protein): (RNAi) WBPaper00005599
- rfc-3 (Replication factor C subunit 3): (RNAi) WBPaper00005599
- rsa-1 (Serine/threonine-protein phosphatase 2A regulatory subunit rsa-1): (RNAi) WBPaper00005599
- smc-4 (Structural maintenance of chromosomes protein 4): (RNAi) WBPaper00005599

Identifier: WBPhenotype:0001125
Parent terms: is a relative cell cycle timing defective early emb
